Phenotype: increased punctate nuclear protein localization during cellular response to ionizing radiation
Species: Schizosaccharomyces pombe
Database: PomBase single-locus phenotype annotations
Description: A cell phenotype in which a protein that is normally localized to discrete regions in the nucleus, visible as foci or dots by microscopy, is abnormally localized such that more dots are observed than in normal (wild type) cells during a cellular response to ionizing radiation.
Identifier: FYPO:0005390
Synonyms: increased punctate nuclear protein localisation during cellular response to ionising radiation; increased punctate nuclear protein localization during cellular response to ionizing radiation during vegetative growth; increased punctate nuclear protein localization during cellular response to IR
Parent terms: is a increased punctate nuclear protein localization

Genes whose perturbation gives this phenotype (1):
- cdc13 (G2/M B-type cyclin Cdc13): cdc13-245 (amino_acid_mutation, Not assayed or wild type, microscopy) PMID:12023299
